# HSCB

Organism: Homo sapiens
Source: Harmonizome dataset Pathway Commons Protein-Protein Interactions
Set type: interacting protein
Association: protein-protein associations from low-throughput or high-throughput protein-protein interaction data
Measurement: association by data aggregation

HscB mitochondrial iron-sulfur cluster co-chaperone.  (NCBI Entrez Gene Database, 150274)

Genes (130):
- HNRNPAB (heterogeneous nuclear ribonucleoprotein A/B)
- RTRAF (RNA transcription, translation and transport factor)
- HSPA9 (heat shock protein family A (Hsp70) member 9)
- RTCB (RNA 2',3'-cyclic phosphate and 5'-OH ligase)
- TIMM23 (translocase of inner mitochondrial membrane 23)
- TIMM17B (translocase of inner mitochondrial membrane 17B)
- PMPCA (peptidase, mitochondrial processing subunit alpha)
- G3BP1 (G3BP stress granule assembly factor 1)
- IGF2BP1 (insulin like growth factor 2 mRNA binding protein 1)
- HDLBP (high density lipoprotein binding protein)
- NUCLEOLIN (nucleolin multifunctional protein)
- RPS26 (ribosomal protein S26)
- RPS3 (ribosomal protein S3)
- KHDRBS1 (KH RNA binding domain containing, signal transduction associated 1)
- DECR2 (2,4-dienoyl-CoA reductase 2)
- SRSF7 (serine and arginine rich splicing factor 7)
- RTCA (RNA 3'-terminal phosphate cyclase)
- DHRS2 (dehydrogenase/reductase 2)
- RBM42 (RNA binding motif protein 42)
- BBS1 (Bardet-Biedl syndrome 1)
- XRN2 (5'-3' exoribonuclease 2)
- HNRNPK (heterogeneous nuclear ribonucleoprotein K)
- TRA2B (transformer 2 beta homolog)
- HNRNPDL (heterogeneous nuclear ribonucleoprotein D like)
- BBS4 (Bardet-Biedl syndrome 4)
- RPS11 (ribosomal protein S11)
- TIMM21 (translocase of inner mitochondrial membrane 21)
- TSLIG2 (tRNA splicing ligase complex subunit 2)
- PCBP1 (poly(rC) binding protein 1)
- RNMT (RNA guanine-7 methyltransferase)
- HNRNPA1 (heterogeneous nuclear ribonucleoprotein A1)
- ILF3 (interleukin enhancer binding factor 3)
- SSBP1 (single stranded DNA binding protein 1)
- ZC3HAV1 (zinc finger CCCH-type containing, antiviral 1)
- HSPA8 (heat shock protein family A (Hsp70) member 8)
- RPS9 (ribosomal protein S9)
- XRCC6 (X-ray repair cross complementing 6)
- IGF2BP2 (insulin like growth factor 2 mRNA binding protein 2)
- DDX1 (DEAD-box helicase 1)
- RPS24 (ribosomal protein S24)
- XRCC5 (X-ray repair cross complementing 5)
- DUS3L (dihydrouridine synthase 3 like)
- RPL24 (ribosomal protein L24)
- PCBP3 (poly(rC) binding protein 3)
- QKI (QKI, KH domain containing RNA binding)
- SND1 (staphylococcal nuclease and tudor domain containing 1)
- RBM39 (RNA binding motif protein 39)
- ALYREF (Aly/REF export factor)
- NONO (non-POU domain containing octamer binding)
- EHHADH (enoyl-CoA hydratase and 3-hydroxyacyl CoA dehydrogenase)
- RPS15A (ribosomal protein S15a)
- HNRNPL (heterogeneous nuclear ribonucleoprotein L)
- RPL17 (ribosomal protein L17)
- FUS (FUS DNA/RNA binding protein)
- RPA1 (replication protein A1)
- RPS4Y1 (ribosomal protein S4 Y-linked 1)
- TIMM44 (translocase of inner mitochondrial membrane 44)
- RPL31 (ribosomal protein L31)
- RPS4X (ribosomal protein S4 X-linked)
- DDX5 (DEAD-box helicase 5)
- HSDL2 (hydroxysteroid dehydrogenase like 2)
- TRA2A (transformer 2 alpha homolog)
- IGF2BP3 (insulin like growth factor 2 mRNA binding protein 3)
- ERI1 (exoribonuclease 1)
- HNRNPA2B1 (heterogeneous nuclear ribonucleoprotein A2/B1)
- STRAP (serine/threonine kinase receptor associated protein)
- GRPEL1 (GrpE like 1, mitochondrial)
- TSLIG3A (tRNA splicing ligase complex subunit 3A)
- GRPEL2 (GrpE like 2, mitochondrial)
- DCXR (dicarbonyl and L-xylulose reductase)
- CSDE1 (cold shock domain containing E1)
- ILF2 (interleukin enhancer binding factor 2)
- SLIRP (SRA stem-loop interacting RNA binding protein)
- RBMX (RNA binding motif protein X-linked)
- RBM3 (RNA binding motif protein 3)
- TSLIG3B (tRNA splicing ligase complex subunit 3B)
- RPS23 (ribosomal protein S23)
- PMPCB (peptidase, mitochondrial processing subunit beta)
- SSB (small RNA binding exonuclease protection factor La)
- PAM16 (presequence translocase associated motor 16)
- DNAJC19 (DnaJ heat shock protein family (Hsp40) member C19)
- SRSF3 (serine and arginine rich splicing factor 3)
- PECR (peroxisomal trans-2-enoyl-CoA reductase)
- PTRH2 (peptidyl-tRNA hydrolase 2)
- RPL23A (ribosomal protein L23a)
- POLDIP3 (DNA polymerase delta interacting protein 3)
- DECR1 (2,4-dienoyl-CoA reductase 1)
- HNRNPLL (heterogeneous nuclear ribonucleoprotein L like)
- SF1 (splicing factor 1)
- RPS13 (ribosomal protein S13)
- PABPN1 (poly(A) binding protein nuclear 1)
- SYNCRIP (synaptotagmin binding cytoplasmic RNA interacting protein)
- HNRNPA0 (heterogeneous nuclear ribonucleoprotein A0)
- HNRNPD (heterogeneous nuclear ribonucleoprotein D)
- DAZAP1 (DAZ associated protein 1)
- TIMM17A (translocase of inner mitochondrial membrane 17A)
- LRPPRC (leucine rich pentatricopeptide repeat containing)
- HNRNPU (heterogeneous nuclear ribonucleoprotein U)
- G3BP2 (G3BP stress granule assembly factor 2)
- RPL35 (ribosomal protein L35)
- PCBP2 (poly(rC) binding protein 2)
- RPL38 (ribosomal protein L38)
- RPL23 (ribosomal protein L23)
- C19orf53 (chromosome 19 open reading frame 53)
- RPL27A (ribosomal protein L27a)
- POLRMT (RNA polymerase mitochondrial)
- SFPQ (splicing factor proline and glutamine rich)
- SRP9 (signal recognition particle 9)
- RPS7 (ribosomal protein S7)
- HSD17B8 (hydroxysteroid 17-beta dehydrogenase 8)
- HNRNPA3 (heterogeneous nuclear ribonucleoprotein A3)
- TIMM50 (translocase of inner mitochondrial membrane 50)
- CAPRIN1 (cell cycle associated protein 1)
- CIRBP (cold inducible RNA binding protein)
- DHX9 (DExH-box helicase 9)
- MARK2 (microtubule affinity regulating kinase 2)
- BBS2 (Bardet-Biedl syndrome 2)
- PRKDC (protein kinase, DNA-activated, catalytic subunit)
- SRP14 (signal recognition particle 14)
- FBL (fibrillarin rRNA 2'-O-methyltransferase)
- CWF19L1 (CWF19 like cell cycle control factor 1)
- C1QBP (complement C1q binding protein)
- RPS10 (ribosomal protein S10)
- HNRNPR (heterogeneous nuclear ribonucleoprotein R)
- NXF1 (nuclear RNA export factor 1)
- LYZ (lysozyme)
- USP10 (ubiquitin specific peptidase 10)
- RPL8 (ribosomal protein L8)
- RPS6 (ribosomal protein S6)
- EMG1 (EMG1 N1-specific pseudouridine methyltransferase)

Link: http://www.ncbi.nlm.nih.gov/gene/150274
